Organism: Homo sapiens
Source: miEAA, GO Annotations indirect mature

microRNAs (336):
hsa-miR-548x-5p, hsa-miR-3122, hsa-miR-3689c, hsa-miR-940, hsa-miR-1255b-2-3p, hsa-miR-1910-3p, hsa-miR-1298-3p, hsa-miR-548p, hsa-miR-451a, hsa-miR-6739-5p, hsa-miR-650, hsa-miR-6747-3p, hsa-miR-6868-3p, hsa-miR-8089, hsa-miR-3689a-3p, hsa-miR-5572, hsa-miR-7106-5p, hsa-miR-106b-5p, hsa-miR-451b, hsa-miR-183-5p, hsa-miR-103a-3p, hsa-miR-4535, hsa-miR-3689b-3p, hsa-miR-548aw, hsa-miR-107,
hsa-miR-640, hsa-miR-4643, hsa-miR-1206, hsa-miR-3126-5p, hsa-miR-301b-3p, hsa-miR-1305, hsa-miR-17-5p, hsa-miR-892c-5p, hsa-miR-4700-5p, hsa-miR-4747-5p, hsa-miR-367-3p, hsa-miR-4756-5p, hsa-miR-9-3p, hsa-miR-9500, hsa-miR-651-3p, hsa-miR-6871-5p, hsa-miR-7157-5p, hsa-miR-4500, hsa-miR-452-3p, hsa-miR-6088, hsa-miR-3665, hsa-miR-6855-5p, hsa-miR-2110, hsa-miR-4495, hsa-miR-497-5p,
hsa-miR-6883-5p, hsa-miR-202-3p, hsa-miR-3689d, hsa-miR-5093, hsa-miR-143-3p, hsa-miR-708-3p, hsa-miR-1284, hsa-miR-4722-5p, hsa-miR-1976, hsa-miR-5196-5p, hsa-miR-377-5p, hsa-miR-3129-5p, hsa-miR-125a-3p, hsa-miR-144-3p, hsa-miR-4473, hsa-miR-6799-5p, hsa-miR-4653-3p, hsa-miR-4770, hsa-miR-1243, hsa-miR-5684, hsa-miR-130a-3p, hsa-miR-150-5p, hsa-miR-196a-3p, hsa-miR-6893-5p, hsa-miR-5695,
hsa-miR-152-3p, hsa-miR-6074, hsa-miR-593-5p, hsa-miR-6134, hsa-miR-7109-3p, hsa-miR-3661, hsa-miR-6865-5p, hsa-miR-24-3p, hsa-miR-3117-3p, hsa-miR-6077, hsa-miR-92a-3p, hsa-miR-223-3p, hsa-miR-3686, hsa-miR-5003-3p, hsa-miR-3148, hsa-miR-182-5p, hsa-miR-4725-3p, hsa-miR-4739, hsa-miR-199a-3p, hsa-miR-6511a-5p, hsa-miR-508-5p, hsa-miR-890, hsa-miR-377-3p, hsa-miR-4310, hsa-miR-4668-5p,
hsa-miR-6499-3p, hsa-miR-4761-3p, hsa-miR-4295, hsa-miR-1224-5p, hsa-miR-199b-3p, hsa-miR-101-3p, hsa-miR-152-5p, hsa-miR-532-3p, hsa-miR-3156-5p, hsa-miR-4784, hsa-miR-195-5p, hsa-miR-7703, hsa-miR-4685-5p, hsa-miR-4468, hsa-miR-6516-5p, hsa-miR-4510, hsa-miR-6875-5p, hsa-miR-4659a-3p, hsa-miR-3908, hsa-let-7d-5p, hsa-miR-9-5p, hsa-miR-3666, hsa-miR-378a-5p, hsa-miR-7854-3p, hsa-miR-98-5p,
hsa-miR-6790-3p, hsa-miR-4311, hsa-miR-378j, hsa-miR-487b-5p, hsa-miR-562, hsa-miR-125a-5p, hsa-miR-1301-3p, hsa-miR-133a-3p, hsa-miR-5688, hsa-miR-4776-5p, hsa-miR-376b-3p, hsa-miR-96-5p, hsa-let-7g-5p, hsa-miR-1207-5p, hsa-miR-363-3p, hsa-miR-301a-3p, hsa-miR-764, hsa-let-7c-5p, hsa-miR-2467-3p, hsa-miR-3612, hsa-miR-631, hsa-miR-548g-5p, hsa-miR-5697, hsa-miR-192-5p, hsa-miR-6808-5p,
hsa-miR-1276, hsa-miR-6086, hsa-miR-1321, hsa-miR-5680, hsa-miR-3913-5p, hsa-miR-16-5p, hsa-miR-3150b-3p, hsa-miR-3614-5p, hsa-miR-6815-5p, hsa-miR-4257, hsa-miR-3681-5p, hsa-miR-92b-3p, hsa-miR-4487, hsa-miR-3935, hsa-miR-6821-3p, hsa-miR-491-3p, hsa-miR-4768-3p, hsa-miR-711, hsa-miR-26b-3p, hsa-miR-34c-3p, hsa-miR-6853-3p, hsa-miR-6500-3p, hsa-miR-6780b-5p, hsa-miR-765, hsa-miR-3934-5p,
hsa-miR-6843-3p, hsa-miR-6838-5p, hsa-miR-155-3p, hsa-miR-582-5p, hsa-miR-4789-3p, hsa-miR-155-5p, hsa-miR-1247-3p, hsa-miR-25-3p, hsa-miR-6858-5p, hsa-miR-4710, hsa-miR-1294, hsa-miR-6819-5p, hsa-miR-6839-5p, hsa-miR-4325, hsa-miR-32-5p, hsa-miR-4659b-3p, hsa-miR-4632-3p, hsa-miR-4670-3p, hsa-miR-548c-3p, hsa-miR-6849-5p, hsa-miR-6513-5p, hsa-miR-506-5p, hsa-miR-4708-5p, hsa-miR-6133, hsa-miR-1228-3p,
hsa-miR-23b-5p, hsa-miR-6785-5p, hsa-miR-149-3p, hsa-miR-6130, hsa-miR-186-5p, hsa-miR-1271-5p, hsa-miR-125b-5p, hsa-miR-4736, hsa-miR-8083, hsa-miR-1-3p, hsa-miR-4524b-5p, hsa-miR-1827, hsa-miR-6780a-3p, hsa-miR-936, hsa-miR-4458, hsa-miR-302a-5p, hsa-miR-4524a-5p, hsa-miR-873-5p, hsa-miR-132-3p, hsa-miR-19b-3p, hsa-miR-646, hsa-miR-455-3p, hsa-miR-4677-3p, hsa-miR-383-5p, hsa-miR-329-5p,
hsa-miR-7-2-3p, hsa-miR-550a-5p, hsa-miR-6792-5p, hsa-miR-6504-3p, hsa-miR-4671-3p, hsa-miR-195-3p, hsa-miR-7150, hsa-let-7i-5p, hsa-miR-339-5p, hsa-miR-6881-5p, hsa-miR-6812-5p, hsa-miR-6737-5p, hsa-miR-6831-5p, hsa-miR-887-5p, hsa-miR-5589-3p, hsa-miR-3667-3p, hsa-miR-454-3p, hsa-miR-3153, hsa-miR-376a-3p, hsa-miR-30b-3p, hsa-miR-432-5p, hsa-miR-4271, hsa-miR-6127, hsa-miR-3671, hsa-miR-181c-3p,
hsa-miR-4503, hsa-miR-6733-5p, hsa-miR-222-5p, hsa-miR-4679, hsa-miR-6879-5p, hsa-miR-4731-5p, hsa-miR-655-5p, hsa-miR-103b, hsa-miR-6851-5p, hsa-miR-766-5p, hsa-miR-3685, hsa-miR-4759, hsa-miR-335-5p, hsa-miR-133b, hsa-let-7a-5p, hsa-miR-1292-3p, hsa-miR-503-5p, hsa-miR-466, hsa-miR-4698, hsa-miR-23a-5p, hsa-miR-577, hsa-miR-3691-3p, hsa-miR-4729, hsa-miR-6129, hsa-miR-146b-5p,
hsa-miR-6734-3p, hsa-miR-3915, hsa-miR-3529-3p, hsa-miR-1273h-5p, hsa-miR-3691-5p, hsa-miR-759, hsa-miR-140-5p, hsa-miR-4433b-3p, hsa-miR-7113-5p, hsa-miR-15a-5p, hsa-miR-6886-5p, hsa-miR-4667-5p, hsa-miR-205-3p, hsa-miR-129-5p, hsa-miR-19a-3p, hsa-miR-7155-5p, hsa-miR-3170, hsa-miR-7-1-3p, hsa-let-7f-5p, hsa-miR-4728-5p, hsa-miR-637, hsa-miR-6834-5p, hsa-miR-659-5p, hsa-miR-6779-5p, hsa-let-7b-5p,
hsa-let-7e-5p, hsa-miR-21-5p, hsa-miR-130b-3p, hsa-miR-424-5p, hsa-miR-4764-5p, hsa-miR-203a-3p, hsa-miR-545-3p, hsa-miR-15b-5p, hsa-miR-6837-5p, hsa-miR-6780a-5p, hsa-miR-548f-5p, hsa-miR-5587-5p, hsa-miR-4763-3p, hsa-miR-1256, hsa-miR-1252-5p, hsa-miR-4649-3p, hsa-miR-3927-3p, hsa-miR-3714, hsa-miR-6848-3p, hsa-miR-4689, hsa-miR-3169, hsa-miR-2116-3p, hsa-miR-627-3p, hsa-miR-93-5p, hsa-miR-215-5p,
hsa-miR-4713-5p, hsa-miR-600, hsa-miR-548aj-5p, hsa-miR-2115-3p, hsa-miR-450a-1-3p, hsa-miR-4291, hsa-miR-34b-3p, hsa-miR-607, hsa-miR-1468-3p, hsa-miR-2278, hsa-miR-495-3p

microRNA set: stem cell proliferation (GO:0072089)
